Organism: Homo sapiens
Source: CellMarker 2.0
Tissue: Pancreas
Condition: Pancreatic adenocarcinoma

Marker genes (1):
- CD68 (CD68 molecule): experiment (PMID 31398337)

Cell type: Macrophage, Pancreas, Pancreatic adenocarcinoma
Cell Ontology: CL:0000235
Papers: Tumor Microbiome Diversity and Composition Influence Pancreatic Cancer Outcomes. Cell 2019 (PMID 31398337)
